Gene list: ATF3
Organism: Homo sapiens
Source: Harmonizome dataset ChEA Transcription Factor Targets
Set type: transcription factor
Association: target gene-transcription factor associations from low-throughput or high-throughput transcription factor functional studies
Measurement: association by data aggregation
activating transcription factor 3. This gene encodes a member of the mammalian activation transcription factor/cAMP responsive element-binding (CREB) protein family of transcription factors. This gene is induced by a variety of signals, including many of those encountered by cancer cells, and is involved in the complex process of cellular stress response. Multiple transcript variants encoding different isoforms have been found for this gene. It is possible that alternative splicing of this gene may be physiologically important in the regulation of target genes. [provided by RefSeq, Apr 2011] (NCBI Entrez Gene Database, 467)
Link: http://www.ncbi.nlm.nih.gov/gene/467

Genes (2114):
AARS1 ABCA15P ABCB5 ABCC1 ABCC3 ABCF1 ABCG1 ABHD16B ABHD2 ABITRAM ABL1 ABL2 ABLIM1 ABT1 ACADM ACCS ACIN1 ACKR4 ACOT2 ACOT7 ACOX1 ACOX3 ACSL1 ACSM6 ACTBL2
ACTN1 ACTN4 ACTRT3 ADAMTS1 ADAMTS15 ADAMTS4 ADAR ADARB1 ADCY3 ADCY9 ADGRF2P ADGRG1 ADGRG6 ADIPOQ ADISSP ADM ADORA2B ADRA1B ADRA1D ADTRP AFTPH AGBL5 AGO2 AGPAT4 AHCY
AHI1 AJM1 AJUBA AK3 AKIRIN2 ALDH3B1 ALDH6A1 ALG13 ALG1L1P ALG2 ALKBH3 ALOXE3 AMIGO2 AMOTL1 AMOTL2 AMPD2 AMPD3 AMZ2P1 ANAPC13 ANG ANGPTL2 ANKFY1 ANKK1 ANKRD1 ANKRD10
ANKRD11 ANKRD2 ANKRD40 ANKRD53 ANKUB1 ANXA1 ANXA2 ANXA2R ANXA3 ANXA5 AOC2 AP2B1 AP2M1 AP3D1 AP3M2 AP4M1 AP4S1 AP5S1 APBB3 APC APEX1 APLF APMAP APOL2 APOLD1
APTX AQP7P1 AQP7P2 AQP7P3 AREG ARF4 ARHGAP17 ARHGAP23 ARHGEF39 ARL1 ARL13A ARL14 ARL4A ARL5C ARL6IP5 ARL6IP6 ARMCX1 ARNT ARRDC3 ARSL ASAP1-IT1 ASAP2 ASB11 ASB16-AS1 ASB2
ASB5 ASIP ASNS ASXL1 ATF3 ATG13 ATG3 ATOSB ATOX1 ATP1A1 ATP1B1 ATP1B4 ATP2B4 ATP5MC1 ATP6V0A1 ATP6V0D2 ATP6V1B2 ATP6V1G2 AURKA AVPI1 AXL B3GALNT1 B3GALNT2 B3GNT1 B3GNT5
B4GALT1 BAG1 BAG3 BAZ1A BBC3 BBIP1 BBS5 BCAN BCAS2 BCL10 BCL2L1 BCL2L13 BCL6 BCL9 BEST3 BEX1 BFSP1 BHLHE40 BIRC2 BLK BLOC1S1 BLZF1 BORCS6 BORCS7 BPESC1
BRCA1 BRD2 BRD4 BRMS1 BSDC1 BTBD19 BTD BTF3L4 BTG1 BUD31 BYSL C10orf55 C10orf90 C10orf95 C11orf91 C12orf57 C12orf76 C14orf119 C15orf62 C18orf32 C19orf73 C1orf116 C1orf159 C2 C22orf31
C3AR1 C4orf33 C4orf46 C4orf51 C5orf46 C6orf132 C6orf141 C6orf52 C6orf62 C7orf57 C9orf43 C9orf72 C9orf78 CA6 CACYBP CALM1 CALM2 CAND1 CAPN2 CAPZA2 CAPZB CARD10 CARD16 CARD19 CARHSP1
CARS1 CASC3 CASP3 CASP9 CAST CASZ1 CATSPERD CAV1 CAV2 CAVIN4 CBLC CBX5 CCDC107 CCDC121 CCDC159 CCDC174 CCDC47 CCDC59 CCDC80 CCDC9 CCDC90B CCDC9B CCK CCL2 CCL26
CCL3 CCN1 CCN5 CCNB1IP1 CCNG2 CCNI CCNP CCR10 CCSER2 CCT5 CD109 CD151 CD247 CD2BP2 CD34 CD55 CD59 CD63 CDC25A CDC25B CDC42EP1 CDC42EP3 CDC42SE1 CDC5L CDC6
CDCA4 CDH17 CDK11A CDK11B CDK16 CDK4 CDK5RAP3 CDKN1A CDKN1B CDKN2A CDKN2AIP CDKN2C CDV3 CEBPB CEBPE CEBPG CEMIP2 CENPVL1 CEP120 CEP20 CEP63 CEP95 CFAP144 CFAP418 CFAP58
CFAP97D1 CFL2 CFLAR CGN CH25H CHAC1 CHCHD2 CHCHD7 CHD2 CHD8 CHLSN CHP1 CHRNA4 CHRNA9 CHST3 CHST7 CHTOP CIBAR1 CIP2A CIRBP-AS1 CITED2 CKAP4 CKLF CKMT2 CKS1B
CKS2 CLCF1 CLCN6 CLDN12 CLDN16 CLDN4 CLDN6 CLDND1 CLIC1 CLIC4 CLIP2 CLIP4 CLMP CLU CMC4 CMPK1 CMTM1 CMTM7 CNKSR3 CNOT1 CNOT12 CNOT2 COA6 COL18A1-AS1 COL4A2
COL6A2 COL7A1 COLGALT2 COMMD9 COMT COPB2 COPS5 COPZ2 COQ10B COQ5 CORO2B COX18 COX6C COX7A2 COXFA4L2 CPA2 CPA4 CPA5 CPS1 CREB3 CREBZF CREM CRHBP CRLF2 CS
CSF1R CSF3R CSNK1D CSRNP1 CSRP1 CSTA CSTF1 CTC1 CTH CTNNBIP1 CTNND1 CTTNBP2NL CTXN3 CUEDC1 CUL4A CUTA CYB5R2 CYB5R3 CYCS CYTOR DAAM1 DAD1 DAGLB DAPK2 DAPK3
DAXX DCAF4 DCBLD2 DCLRE1B DCTPP1 DCUN1D2 DCUN1D3 DDAH2 DDB2 DDR1 DDX27 DDX42 DDX47 DDX5 DEAF1 DENND2A DENND3 DENND4A DEPP1 DFFA DHCR24 DHFR2 DHRS12 DHRS3 DHRS9
DIO1 DIP2A DIRAS3 DKK1 DKK3 DLEU1 DLG5 DLX4 DMAC2 DMTF1 DNAAF19 DNAH2 DNAI1 DNAJB1 DNAJB11 DNAJB14 DNAJB2 DNAJB5 DNAJC16 DNAJC19 DNTTIP1 DOLK DPM3 DPP9 DPT
DPYSL2 DRC10 DSN1 DST DTNA DTWD1 DUSP1 DUSP10 DUSP14 DUSP4 DUSP5 DUSP5P1 DUSP6 DUSP7 DXO DYNC1H1 DYNLT3 DYNLT4 DYRK3 E2F1 ECE1 ECSIT EDEM2 EDN1 EDNRA
EEF1A1 EEIG1 EEPD1 EFCAB11 EFHC1 EFNA1 EFNB2 EFTUD2 EGOT EGR1 EHD4 EID1 EIF1 EIF1B EIF2S2 EIF2S3 EIF3F EIF3I EIF4A2 EIF4E EIF4EBP1 EIF4EBP3 EIF4G1 ELK3 ELL
ELOVL6 EMBP1 EML2 EML5 EMP1 EMP3 ENAH ENC1 ENDOD1 ENO1 ENSA ENTPD6 ENTPD7 EPB41L4A-AS1 EPDR1 EPHA2 EPM2AIP1 EPS15 EPS15L1 ERGIC1 ERGIC2 ERICH4 ERRFI1 ESM1 ESR2
ESRG ESRRA ESYT1 ETF1 ETFDH ETS1 ETS2 EVC2 EVI2B EXOSC3 EXOSC4 EXOSC9 EXTL3 F2RL2 F3 FABP5 FADD FAM106C FAM110A FAM120C FAM131A FAM138A FAM138C FAM138D FAM138E
FAM138F FAM13A FAM193B FAM20B FAM225B FAM27B FAM27C FAM43A FAM53C FAM81B FAM86B2 FAM86DP FAXDC2 FBLIM1 FBXO31 FBXO32 FBXO38 FBXO48 FCGR1BP FCRLA FGB FGFBP3 FHL1 FHL2 FIBIN
FIGNL1 FKBP9P1 FLJ41941 FLJ43681 FLJ45079 FLNB FLOT1 FLRT3 FMC1 FN1 FOLR3 FOSL1 FOSL2 FSCN1 FTCD FTSJ1 FUBP1 FUNDC2 G2E3 GAB3 GABARAP GABARAPL1 GABPB2 GABRR2 GADD45A
GADD45B GADD45G GAL3ST4 GALNT2 GAR1 GARIN2 GARS1 GAS5 GAST GBA1 GBA1LP GBA2 GBP1 GBP2 GBP5 GCHFR GCK GDA GEM GEMIN8 GEMIN8P4 GET1 GFPT2 GGA3 GGNBP1
GHITM GIMAP5 GIP GJC1 GLA GLIPR1 GLIPR1L2 GLIPR2 GLIS1 GLO1 GLRX GLRX5 GLUD1 GMCL2 GNG5 GNG7 GNRHR GOLGA2 GON4L GOSR2 GOT1 GPANK1 GPATCH1 GPER1 GPN1
GPR150 GPR84 GPRC5A GPT2 GPX1 GPX3 GPX4 GPX8 GRK5 GRPEL2 GSDMA GSG1 GSN GSTA4 GSTM5 GSTO2 GTF2H1 GTF2H2C GTF2H2C_2 GTF2H4 GTF2IRD1 GTF2IRD2 GTF2IRD2B GTF2IRD2P1 GTPBP1
GTPBP2 GTSF1L GXYLT2 GZF1 H1-1 H1-2 H1-4 H2AC11 H2AC15 H2AC17 H2AC18 H2AC19 H2AC20 H2AC21 H2AC6 H2AC8 H2AZ1 H2AZ2 H2BC11 H2BC13 H2BC15 H2BC17 H2BC21 H2BC3 H2BC4
H2BC5 H2BC7 H2BC8 H2BP1 H3-3B H3C12 H3C13 H3C14 H3C15 H3C2 H4C1 H4C11 H4C14 H4C15 H4C2 H4C3 H4C4 H4C5 HAS2-AS1 HAT1 HAX1 HBP1 HCFC1R1 HCG11 HCG27
HDAC1 HDAC5 HEATR6 HECTD2 HEG1 HEPHL1 HERC5 HERPUD1 HES1 HES7 HEXIM1 HEXIM2 HIGD2A HINT2 HIPK1 HIRIP3 HK1 HKDC1 HLA-DOB HM13 HMBOX1 HMGA1 HMGB2 HMGCS1 HMGN4
HNF4A HNMT HNRNPA1 HNRNPA1L2 HNRNPA1P10 HNRNPH1 HNRNPH2 HNRNPH3 HOATZ HOPX HOXB9 HPD HPS5 HRCT1 HRH1 HROB HSD17B7 HSD17B7P2 HSD17B8 HSP90AB1 HSPA14 HSPA5 HSPA6 HSPA9 HSPB1
HSPB3 HSPB8 HSPBAP1 HSPG2 HTATIP2 HTR1D HTR4 HYAL3 IARS1 ID1 ID3 IDO1 IDS IFFO2 IFI16 IFIT2 IFIT3 IFNA2 IFNB1 IFRD1 IFT20 IGBP1 IGFBP3 IGFBP6 IGSF10
IGSF9 IKBKG IL13RA2 IL2 IL24 IL31RA IL34 IL4 IL6 IL6R IL6ST IL7R ILF2 ILK ING3 ING4 INGX INHBA INPP5B INPP5E INTS14 INTS9 IQGAP1 IQSEC1 IQSEC2
IRAK2 IRF2 IRF2BP2 IRGM IRS2 ISCA1 ISG20 ISL2 ITGA2 ITGA3 ITGA5 ITGA6 ITGA7 ITGB3 ITPKA ITPKB ITPRIP JAG1 JKAMP JMJD1C JMJD6 JPH2 JUN KBTBD6 KBTBD7
KCNJ16 KCNJ2 KCNK15 KCNN4 KDM3A KDM4B KDM6B KIAA0040 KIAA1586 KICS2 KIF1B KIF23 KLF10 KLF3 KLF5 KLF6 KLHDC8A KLHL12 KLHL21 KLHL4 KLHL40 KLHL41 KLHL9 KLRC2 KLRC3
KLRD1 KLRK1 KNL1 KNSTRN KNTC1 KPNA4 KPNA7 KRT16 KRT17 KRT8 KRT80 KRTAP21-3 KSR1 KYNU L3HYPDH LAMA5 LAMP2 LAPTM4A LARP6 LARP7 LARS1 LASP1 LAYN LCMT1 LDHA
LDLR LEFTY2 LEMD2 LEPROT LETM2 LFNG LGALS4 LGALS8 LGI1 LGSN LGTN LIAS LIMK1 LIMS3 LIMS3-LOC440895 LIN52 LINC00052 LINC00111 LINC00114 LINC00161 LINC00184 LINC00239 LINC00303 LINC00324 LINC00339
LINC00475 LINC01011 LINC01551 LINC01554 LINC01600 LINC01816 LINC02860 LINC02872 LINC03042 LIPH LLPH LMCD1 LMNA LMNTD1 LNX1 LOC100126784 LOC100128076 LOC100129316 LOC100131257 LOC100131496 LOC100133920 LOC100134868 LOC100271832 LOC100272217 LOC100289361
LOC100289511 LOC152225 LOC153684 LOC253573 LOC256880 LOC285627 LOC286238 LOC401242 LOC439994 LOC440028 LOC613037 LOC642361 LOC646999 LOC647323 LOC650293 LOC653653 LOC729970 LOC730668 LOC91450 LOH12CR2 LPAR6 LPIN1 LPXN LRATD2 LRIF1
LRRC2 LRRC25 LRRC8A LRRC8C-DT LRRCC1 LRRTM2 LRSAM1 LSG1 LSMEM1 LSS LTA4H LUZP6 LY6K LY96 LYPD1 LYRM1 LYRM7 LYSMD1 LYSMD3 LZTFL1 MACC1 MAD2L1BP MAFF MAFK MAK
MALAT1 MAMDC4 MAN1B1 MANBAL MAP1LC3B MAP2K3 MAP3K14 MAP4 MAP7D3 MAPK1IP1L MARF1 MARS1 MATCAP2 MATR3 MAVS MBLAC1 MBNL2 MBOAT4 MBP MCFD2 MCL1 MCM7 MCTS1 MCTS2 MDC1
MDGA1 MDM4 MED15 MED16 MED18 MED20 MED28 MED29 MELTF METTL17 METTL26 MFAP5 MFHAS1 MFN2 MGAT1 MGAT5B MGME1 MICA MIDEAS MIDN MIMS2 MINAR1 MINDY1 MIR125B2 MIR128-1
MIR155 MIR1915HG MIR21 MIR298 MIR320B2 MIR4453HG MIR484 MIR548I1 MIR554 MIR583 MIR663A MIR663B MIR942 MIS18A MLH1 MLH3 MLLT11 MMP1 MMP10 MMP12 MMP28 MOCS3 MON1A MORF4L2 MRFAP1
MRPL55 MRPS15 MRPS18A MRPS18B MRPS18C MRPS23 MRPS24 MRPS7 MRTFA MSANTD3 MSH5 MSMO1 MT2A MTCL2 MTCP1 MTERF1 MTMR11 MTMR2 MTMR4 MTMR9LP MTPN MTR MTRF1L MTRNR2L3 MTRR
MTX3 MUC1 MX1 MXD1 MXRA7 MYBL1 MYC MYEOV MYH9 MYL2 MYL6 MYL6B MYLK MYLK2 MYNN MYO18A MYO7A MYOF NAA16 NAA38 NAA50 NABP1 NARS1 NAT10 NBPF15
NBR1 NBR2 NCBP1 NCDN NCEH1 NCOR1 NCOR2 NDE1 NDST1 NDUFA5 NDUFC1 NDUFS5 NDUFS7 NDUFS8 NEAT1 NECAP1 NEDD4L NEDD9 NEIL3 NEK6 NEK8 NEU1 NEURL2 NF2 NFE2L1
NFE2L2 NFIL3 NFKBIL1 NFKBIZ NFRKB NFX1 NGLY1 NIBAN2 NID1 NINJ1 NIPAL3 NIPAL4 NIT1 NME1 NME1-NME2 NMNAT3 NNMT NOCT NOL6 NOLC1 NOS1AP NPB NPIPB3 NPR2 NPTX2
NR1D1 NR1D2 NR2F1 NR4A3 NRP2 NSA2 NSD3 NSFL1C NSRP1 NSUN5P1 NT5E NTMT2 NUAK1 NUAK2 NUDT16 NUF2 NUMA1 NUP107 NUP98 NXPE1 NXT1 OASL OCIAD2 OCLN ODAD4
ODAPH OGT OLMALINC OPN3 OR13C2 OR9A2 ORC1 ORC2 ORMDL3 OSGEP OSGIN2 OSM OSTCP1 OTUD6B OTUD7B OXSM OXSR1 P2RX7 P2RY13 PA2G4 PACS1 PACSIN2 PAF1 PAFAH2 PAK1IP1
PALM2AKAP2 PAQR8 PARD6B PARG PARP2 PAX6 PAX8 PBDC1 PC PCBP2 PCDH10 PCDH18 PCDH7 PCDHGA1 PCDHGA10 PCDHGA11 PCDHGA12 PCDHGA2 PCDHGA3 PCDHGA4 PCDHGA5 PCDHGA6 PCDHGA7 PCDHGA8 PCDHGA9
PCDHGB1 PCDHGB2 PCDHGB3 PCDHGB4 PCDHGB5 PCDHGB6 PCDHGB7 PCDHGC3 PCDHGC4 PCDHGC5 PCGF2 PCIF1 PCNA PCNP PCSK1 PDAP1 PDC PDCD4 PDE4B PDGFRB PDLIM1 PDLIM4 PDPN PDZK1 PEA15
PEF1 PER1 PERP PFDN2 PFKFB2 PFKFB3 PFKP PFN2 PGAP2 PGD PGLS PGM5P2 PGS1 PHACTR4 PHC2 PHF1 PHF12 PHLDA1 PHPT1 PI4K2A PI4KB PIGT PIGV PIK3R3 PIK3R4
PILRB PIM1 PIP4P1 PIP5K1A PIP5KL1 PIPOX PITHD1 PIWIL2 PJA2 PKD2L1 PKM PKP1 PLA1A PLA2G2D PLA2G2E PLA2G4C PLAAT3 PLAT PLAU PLCG1 PLEKHF1 PLEKHG4 PLEKHG5 PLEKHH2 PLEKHH3
PLEKHM2 PLIN2 PLIN3 PLK2 PLK3 PLOD2 PLPBP PLPP6 PLRG1 PLTP PLXDC1 PLXND1 PMAIP1 PMCH PMEPA1 PMFBP1 PMS2P1 PMS2P2 PMS2P5 PNPLA8 PNPO POC1A POLDIP3 POLE3 POLG
POLG2 POLI POLR1F POLR2J2 POLR2J3 POLR2M POLR3E POLR3GL POM121 POM121C POMT2 POMZP3 POP4 POPDC2 PPIG PPM1D PPP1R10 PPP1R11 PPP1R12B PPP1R15A PPP1R15B PPP1R2 PPP1R3G PPP2CA PPP2R1B
PPP2R5B PPP3CA-DT PPP6R3 PPRC1 PPTC7 PRCC PRCD PRDX1 PRDX5 PRDX6 PRECSIT PRICKLE1 PRICKLE2 PRKAB2 PRMT5 PRMT6 PRND PRNP PRNT PRPF38A PRPF4 PRPF40B PRR15 PRR3 PRR5L
PRTFDC1 PRUNE1 PSG4 PSG9 PSIP1 PSMA1 PSMA3 PSMB2 PSMB3 PSMB4 PSMD2 PSMD3 PSMD8 PSME3 PTCD2 PTCH1 PTHLH PTK2B PTP4A1 PTP4A2 PTPA PTPN3 PTPRE PTRH2 PTS
PTTG1 PUM3 PURB PWWP2A PXDN PXN PYGB QPCT QSOX1 QTRT2 RAB11A RAB11FIP1 RAB22A RAB30 RAB31 RAB32 RAB39B RAB5B RAB7A RAB9A RABL2A RABL2B RACK1 RAD23B RAD51D
RALGDS RANBP6 RARA RARB RASA4 RASAL2 RASSF1 RASSF5 RBBP5 RBFOX2 RBKS RBM24 RBM38 RBP1 RCAN1 RCAN2 RCC2 RCN1 RDH5 REG4 RETREG1 REXO1L2P RFFL RFX2 RFX8
RGMB RGP1 RGS1 RGS12 RGS2 RGS3 RGS4 RHBDD2 RHCG RHOBTB1 RHOC RHOJ RHOQ RIBC1 RIMS1 RIN1 RIPK4 RIPOR3 RLF RMRP RNASE4 RNASE8 RND2 RNF113A RNF122
RNF139 RNF141 RNF182 RNF20 RNF217-AS1 RNF6 RNU11 RNU12 RNU4ATAC RNU6ATAC RO60 RPL12 RPL13AP20 RPL19 RPL19P12 RPL21 RPL21P28 RPL21P44 RPL22L1 RPL23A RPL23AP32 RPL23AP7 RPL23AP82 RPL24 RPL27
RPL3 RPL32 RPL35A RPL36AL RPL41 RPN2 RPPH1 RPS10 RPS13 RPS14 RPS15AP10 RPS16 RPS21 RPS29 RPS6KA2 RPS6KB2 RPSAP9 RRAGA RRAS RRM2B RRP8 RRS1 RS1 RSAD1 RSL24D1
RSRC2 RSRP1 RTL8B RTL9 RTN3 RTN4 RTP3 RUMY1 RUMY4 RUNX1 RUSC1-AS1 RXRA S100A10 S100A13 S100A16 S100A2 S100A4 S100A5 S100A6 S100PBP SACM1L SAMD10 SAP18 SART3 SAT1
SAV1 SBDS SBDSP1 SBNO2 SCAF4 SCAND1 SCAND3 SCARB1 SCARNA13 SCARNA17 SCARNA2 SCARNA27 SCLT1 SCNM1 SCNN1A SDC4 SDCBP2 SDR16C5 SDSL SEC14L1 SEC23B SEC61B SECISBP2 SELPLG SEMA3B
SENP2 SEPSECS SERINC3 SERP1 SERPINB6 SERPINB8 SERPINE1 SESN2 SETD7 SF3B5 SFR1 SFRP4 SFTA1P SGCA SGMS2 SH2B3 SH2D5 SH3BGR SH3BP4 SH3BP5 SH3GLB1 SH3PXD2A SH3PXD2B SH3RF3 SHC1
SHC4 SHCBP1L SHF SHMT2 SIAH1 SIAH2 SIPA1L3 SKA1 SKIC2 SKIC8 SLC10A6 SLC16A12 SLC16A4 SLC19A2 SLC1A3 SLC1A5 SLC25A18 SLC25A25 SLC25A44 SLC25A45 SLC25A51 SLC26A9 SLC27A1 SLC28A1 SLC2A1
SLC30A5 SLC31A1 SLC33A1 SLC34A2 SLC35A4 SLC35A5 SLC35E2A SLC35G2 SLC50A1 SLC67A1 SLC67A1-AS SLC6A6 SLC7A11 SLC7A5 SLC7A5P1 SLC7A5P2 SLC7A7 SLC9A1 SLC9A8 SLF2 SLN SMAD1 SMAD3 SMAGP SMARCAD1
SMARCAL1 SMC1A SMC3 SMIM21 SMIM29 SMIM3 SMPD1 SNAI1 SNAI2 SNAP25 SNAR-A10 SNAR-A11 SNAR-A12 SNAR-A13 SNAR-A14 SNAR-A3 SNAR-A4 SNAR-A5 SNAR-A6 SNAR-A7 SNAR-A8 SNAR-A9 SNAR-B1 SNAR-B2 SNAR-C1
SNAR-C2 SNAR-C4 SNAR-C5 SNAR-G1 SNHG20 SNHG4 SNHG6 SNHG8 SNIP1 SNORA15 SNORA21 SNORA24 SNORA37 SNORA4 SNORA60 SNORA63 SNORA65 SNORA71A SNORA71E SNORA84 SNORD10 SNORD114-17 SNORD114-18 SNORD114-23 SNORD114-24
SNORD114-30 SNORD93 SNORD95 SNRPC SNRPG SNX11 SNX18 SNX19 SNX21 SNX29P2 SNX5 SOCS2 SOD3 SORBS2 SORL1 SOX2 SOX21 SOX3 SOX9 SP1 SP2 SPACA5 SPAG4 SPAG8 SPANXD
SPATA12 SPATA2 SPATA31G1 SPATA4 SPATA46 SPATC1L SPHK1 SPMIP3 SPP1 SPRED2 SPRY1 SPRY2 SPRY4 SPSB1 SPTAN1 SPTBN4 SQSTM1 SRA1 SREBF2 SRFBP1 SRP14 SRP19 SRPX2 SRRD SRSF10
SRSF12 SSBP1 SSC5D SSH1 ST3GAL1 ST3GAL4 ST6GALNAC4 ST7L STAG3L1 STAG3L2 STAG3L3 STAMBP STARD13 STARD5 STAT2 STAT3 STAT5B STC2 STEAP3 STK40 STKLD1 STMP1 STON2 STRA6 STRIP1
STX12 STX1A SULF2 SUMF2 SUN1 SUPT7L SURF4 SUSD4 SUSD6 SWI5 SYAP1 SYF2 SYN2 SYNGAP1 SYNJ2 SYNPO SYNPO2 SYT11 SYT12 SYT2 SYTL2 TACC2 TACC3 TADA3 TAF11
TAF12 TAF13 TAF15 TAF1D TAGLN2 TAP2 TARS1 TAS2R7 TBC1D17 TBC1D25 TBC1D8 TBCC TBCCD1 TBL1X TBPL1 TBXAS1 TCEA3 TCEAL7 TCEANC TCIM TDP2 TEN1 TENT5A TEX9 TFE3
TFPI2 TGFB2 TGFBI TGFBR2 TGM2 TGM4 THAP7 THEMIS2 THNSL1 THOC6 THRAP3 THSD1P1 TIA1 TIAM2 TIGD4 TIMCC TIMM22 TIMM44 TINAGL1 TINF2 TIPARP TIPRL TLCD1 TLN1 TLR1
TLR4 TLR6 TM2D1 TM2D2 TM4SF1 TM7SF2 TM9SF3 TMBIM6 TMC7 TMED5 TMEM100 TMEM120B TMEM140 TMEM14B TMEM154 TMEM167A TMEM171 TMEM184B TMEM205 TMEM217 TMEM223 TMEM234 TMEM259 TMEM39A TMEM40
TMEM41B TMEM45B TMEM71 TMEM80 TMPRSS11D TMSB4X TMSB4XP8 TMUB2 TMX4 TNC TNFAIP1 TNFAIP8 TNFRSF12A TNFRSF19 TNFRSF1A TNFRSF8 TNFRSF9 TNIP1 TNRC6B TNS4 TOGARAM1 TOM1L2 TOMM7 TP53BP1 TPCN1
TPD52L2 TPM2 TPM4 TRA2B TRAF1 TRAPPC14 TRAPPC3 TREX1 TRIB1 TRIB2 TRIB3 TRIM16L TRIM25 TRIM32 TRIM38 TRIM41 TRIM47 TRIM55 TRIM7 TRIP6 TRMO TRMT10A TRMT10B TRMT44 TRMT9B
TRNP1 TRPV4 TRUB1 TRUB2 TSC22D3 TSEN15 TSFM TSG101 TSPAN14 TSPAN31 TSPYL4 TTC1 TTC7A TTC8 TTL TTPA TTPAL TTYH3 TUBA1A TUBA1C TUBA4B TUBB TUBB1 TUBB2B TUFT1
TWIST1 TXN2 TXNDC12 TXNRD1 TXNRD2 UACA UBA1 UBALD2 UBAP1 UBAP2L UBASH3A UBASH3B UBB UBC UBE2B UBE2C UBE2H UBE2O UBE2Q2P1 UBQLN2 UCHL1 UCHL5 UCN2 UNK UPK3BL1
UPP1 UQCRQ URM1 USP1 USP11 USP36 USP51 USP53 USPL1 UTP3 UTS2B VAT1 VAV2 VEZF1 VGLL4 VIM VLDLR VPS26C VPS35L VPS37B VPS45 VPS52 VSX1 VTRNA1-1 VTRNA1-2
VWF VXN WARS1 WASF2 WASHC5 WBP2 WBP4 WDR1 WDR25 WDR43 WDR88 WHR1 WIPF2 WIPI2 WNT2B WSB2 WT1 XAF1 XBP1 XPC XPO6 YARS1 YBX3 YIF1B YIPF1
YOD1 YPEL5 YTHDF1 YWHAG YWHAZ ZBED11 ZBED2 ZBED3 ZBED5 ZBTB10 ZBTB11 ZBTB18 ZBTB22 ZBTB5 ZC3H10 ZC3H12A ZC3H4 ZC3HC1 ZCCHC14 ZCCHC3 ZCCHC8 ZCCHC9 ZEB2 ZFP36L1 ZFP37
ZFP69B ZGRF1 ZMAT1 ZMIZ1 ZNF155 ZNF182 ZNF184 ZNF217 ZNF22 ZNF250 ZNF321P ZNF335 ZNF337 ZNF367 ZNF407 ZNF410 ZNF436-AS1 ZNF460 ZNF540 ZNF566 ZNF571 ZNF575 ZNF608 ZNF613 ZNF655
ZNF669 ZNF678 ZNF688 ZNF691 ZNF706 ZNF750 ZNF774 ZNF775 ZNF808 ZNF815P ZNF839 ZNHIT2 ZP3 ZSCAN26
